Gene list: spindle
Species: Homo sapiens
Database: Harmonizome dataset GO Cellular Component Annotations 2015
Description: The array of microtubules and associated molecules that forms between opposite poles of a eukaryotic cell during mitosis or meiosis and serves to move the duplicated chromosomes apart. (Gene Ontology, GO_0005819)
Link: http://amigo.geneontology.org/amigo/term/GO:0005819
Set type: cellular component

Genes (145):
- MZT1 (mitotic spindle organizing protein 1)
- MAEA (macrophage erythroblast attacher, E3 ubiquitin ligase)
- FBXO5 (F-box protein 5)
- DYNLL1 (dynein light chain LC8-type 1)
- VRK1 (VRK serine/threonine kinase 1)
- KIF20A (kinesin family member 20A)
- TPX2 (TPX2 microtubule nucleation factor)
- PPP2R3C (protein phosphatase 2 regulatory subunit B''gamma)
- AKT1 (AKT serine/threonine kinase 1)
- SPECC1L (sperm antigen with calponin homology and coiled-coil domains 1 like)
- MAPRE1 (microtubule associated protein RP/EB family member 1)
- TPR (translocated promoter region, nuclear basket protein)
- ANXA11 (annexin A11)
- YEATS2 (YEATS domain containing 2)
- STX1B (syntaxin 1B)
- KNSTRN (kinetochore localized astrin (SPAG5) binding protein)
- IKBKG (inhibitor of nuclear factor kappa B kinase regulatory subunit gamma)
- KIF20B (kinesin family member 20B)
- CLTC (clathrin heavy chain)
- KIFC1 (kinesin family member C1)
- KLHL22 (kelch like family member 22)
- MZT2B (mitotic spindle organizing protein 2B)
- CIAO2B (cytosolic iron-sulfur assembly component 2B)
- RIF1 (replication timing regulatory factor 1)
- INCENP (inner centromere protein)
- HEPACAM2 (HEPACAM family member 2)
- CEP350 (centrosomal protein 350)
- PSRC1 (proline and serine rich coiled-coil 1)
- ARL2BP (ARF like GTPase 2 binding protein)
- AURKB (aurora kinase B)
- CSNK1D (casein kinase 1 delta)
- PIN4 (peptidylprolyl cis/trans isomerase, NIMA-interacting 4)
- TERF1 (telomeric repeat binding factor 1)
- GEM (GTP binding protein overexpressed in skeletal muscle)
- KIF11 (kinesin family member 11)
- CDCA8 (cell division cycle associated 8)
- EFHC1 (EF-hand domain containing 1)
- KLHL42 (kelch like family member 42)
- MAD2L2 (mitotic arrest deficient 2 like 2)
- SEPTIN7 (septin 7)
- DYNLT1 (dynein light chain Tctex-type 1)
- KAT2A (lysine acetyltransferase 2A)
- CHAMP1 (chromosome alignment maintaining phosphoprotein 1)
- CENPF (centromere protein F)
- PLK1 (polo like kinase 1)
- ECT2 (epithelial cell transforming 2)
- ACOT13 (acyl-CoA thioesterase 13)
- NDEL1 (nudE neurodevelopment protein 1 like 1)
- EVI5 (ecotropic viral integration site 5)
- NUMA1 (nuclear mitotic apparatus protein 1)
- AURKA (aurora kinase A)
- RB1 (RB transcriptional corepressor 1)
- MZT2A (mitotic spindle organizing protein 2A)
- CDC42 (cell division cycle 42)
- INVS (inversin)
- CPEB1 (cytoplasmic polyadenylation element binding protein 1)
- SNCG (synuclein gamma)
- AGBL5 (AGBL carboxypeptidase 5)
- KIF23 (kinesin family member 23)
- ATAT1 (alpha tubulin acetyltransferase 1)
- HSPB1 (heat shock protein family B (small) member 1)
- HAUS2 (HAUS augmin like complex subunit 2)
- TUBGCP3 (tubulin gamma complex component 3)
- SPAG5 (sperm associated antigen 5)
- RGS14 (regulator of G protein signaling 14)
- PTP4A1 (protein tyrosine phosphatase 4A1)
- CDC16 (cell division cycle 16)
- CEP162 (centrosomal protein 162)
- MID1 (midline 1)
- RACGAP1 (Rac GTPase activating protein 1)
- KIF22 (kinesin family member 22)
- CRMP1 (collapsin response mediator protein 1)
- HAUS4 (HAUS augmin like complex subunit 4)
- CLTCL1 (clathrin heavy chain like 1)
- TADA3 (transcriptional adaptor 3)
- HASPIN (histone H3 associated protein kinase)
- CDC14A (cell division cycle 14A)
- E4F1 (E4F transcription factor 1)
- SPIN1 (spindlin 1)
- EML4 (EMAP like 4)
- SPICE1 (spindle and centriole associated protein 1)
- HAUS5 (HAUS augmin like complex subunit 5)
- CEP170 (centrosomal protein 170)
- MAD2L1BP (MAD2L1 binding protein)
- MAPK1 (mitogen-activated protein kinase 1)
- CBX1 (chromobox 1)
- PKD2 (polycystin 2, transient receptor potential cation channel)
- JTB (jumping translocation breakpoint)
- SEPTIN12 (septin 12)
- RPS6KA1 (ribosomal protein S6 kinase A1)
- ASPM (assembly factor for spindle microtubules)
- MAP4 (microtubule associated protein 4)
- PRC1 (protein regulator of cytokinesis 1)
- SEPTIN6 (septin 6)
- MYH9 (myosin heavy chain 9)
- DIDO1 (death inducer-obliterator 1)
- PINX1 (PIN2 (TERF1) interacting telomerase inhibitor 1)
- MAP1S (microtubule associated protein 1S)
- CDC27 (cell division cycle 27)
- RPS6KA2 (ribosomal protein S6 kinase A2)
- KBTBD8 (kelch repeat and BTB domain containing 8)
- ERCC2 (ERCC excision repair 2, TFIIH core complex helicase subunit)
- CCSAP (centriole, cilia and spindle associated protein)
- MAP7D1 (MAP7 domain containing 1)
- TTK (TTK protein kinase)
- NUP85 (nucleoporin 85)
- DIAPH1 (diaphanous related formin 1)
- EML2 (EMAP like 2)
- KIF2B (kinesin family member 2B)
- DCTN3 (dynactin subunit 3)
- MAD2L1 (mitotic arrest deficient 2 like 1)
- NSUN2 (NOP2/Sun RNA methyltransferase 2)
- HAUS7 (HAUS augmin like complex subunit 7)
- SEPTIN2 (septin 2)
- CDC20 (cell division cycle 20)
- MAP2K5 (mitogen-activated protein kinase kinase 5)
- RPS3 (ribosomal protein S3)
- KATNA1 (katanin catalytic subunit A1)
- CAPG (capping actin protein, gelsolin like)
- MTUS1 (microtubule associated scaffold protein 1)
- CYLD (CYLD lysine 63 deubiquitinase)
- AURKC (aurora kinase C)
- NEDD9 (neural precursor cell expressed, developmentally down-regulated 9)
- PRPF19 (pre-mRNA processing factor 19)
- MAP7D3 (MAP7 domain containing 3)
- MAD1L1 (mitotic arrest deficient 1 like 1)
- MMS19 (MMS19 cytosolic iron-sulfur assembly component)
- BIRC5 (baculoviral IAP repeat containing 5)
- CTDP1 (CTD phosphatase 1)
- SPAST (spastin)
- CDK1 (cyclin dependent kinase 1)
- HAUS6 (HAUS augmin like complex subunit 6)
- HAUS3 (HAUS augmin like complex subunit 3)
- KIF15 (kinesin family member 15)
- PKHD1 (PKHD1 ciliary IPT domain containing fibrocystin/polyductin)
- PKP4 (plakophilin 4)
- CBX3 (chromobox 3)
- SIRT2 (sirtuin 2)
- CSPP1 (centrosome and spindle pole associated protein 1)
- ARHGEF2 (Rho/Rac guanine nucleotide exchange factor 2)
- FMN2 (formin 2)
- PARD3 (par-3 family cell polarity regulator)
- MAK (male germ cell associated kinase)
- ATM (ATM serine/threonine kinase)
- MYH10 (myosin heavy chain 10)
